# LHX6

Organism: Homo sapiens
Source: Harmonizome dataset JASPAR Predicted Human Transcription Factor Targets 2025
Set type: transcription factor
Association: target gene-transcription factor associations predicted using known transcription factor binding site motifs
Measurement: association by computational motif search

LIM homeobox 6. This gene encodes a member of a large protein family that contains the LIM domain, a unique cysteine-rich zinc-binding domain. The encoded protein may function as a transcriptional regulator and may be involved in the control of differentiation and development of neural and lymphoid cells. Two alternatively spliced transcript variants encoding distinct isoforms have been described for this gene. Alternatively spliced transcript variants have been identified, but their biological validity has not been determined. [provided by RefSeq, Jul 2008] (NCBI Entrez Gene Database, 26468)

Genes (1503):
AKAP17A, H4C15, H3C7, DDI2, API5, OR8I2, EYS, CANT1, SLC15A5, ITGA10, GRID2, SLCO1B1, CHGA, PP2D1, FGF12, MRPL48, ZFHX4, OR4K17, CPNE2, LYG2, SLC26A3, DEFB112, TAAR8, H2BC4, MEF2C,
ERC2, CYLC2, TRIM51, WFDC11, OR4K2, SLC25A46, LURAP1L, TRPA1, OR2T11, PRR23D2, OR2H2, SLITRK6, METAP2, UBE2E3, DOT1L, HTR3E, OR8U1, OR8H2, GPR141, OR10K1, LIPI, ZMPSTE24, RIPOR1, COPS2, PDE8B,
CST8, VPS72, NPVF, OR8H3, FAABTP, WDR76, MFAP1, FOXC2, DUXB, NOX3, TRIM6-TRIM34, GFRA1, RBM27, ASB11, GABRG1, GABRA1, OR52J3, OR10AG1, OR4P4, TPBG, OR4Q3, RRH, OCLN, FMO4, MRNIP,
PRAMEF7, OPN1MW3, MSR1, OR10G8, COL28A1, DEFB113, NOX5, OR2J3, CDC14A, IFNW1, MBTPS2, KRTAP20-2, RFPL4AL1, PDK4, GOLGA8N, OR2L5, SSU72L6, ABCB1, ETFRF1, DNAI7, FRMPD4, SLCO1B3, SMTN, MS4A1, ENTHD1,
CRYAB, KLB, MINDY2, IGSF6, TRAPPC3L, MACC1, GJE1, ZFAND2B, GOLGA1, PMEL, DEFB130A, TRIM64, SPRY1, MYH15, OR10K2, DLX1, OR1C1, BUB1B-PAK6, OR9G9, SLC38A1, OR7A5, OR7C1, CENPF, ZNF195, GRWD1,
GPR87, DMXL1, PCDHA5, CFHR3, COL14A1, NME9, SNX12, TMEM218, UBN2, ARTN, CHIC1, PCDHA10, SFTA2, FNDC7, TUSC3, STS, PCDHA4, KRT222, RBM33-DT, POLR1B, ZNF124, OR2L2, KRTAP10-11, CTIF, GPA33,
LYRM7, ECM2, KRTAP6-2, GCM1, DORIP1, CNTNAP2, NEUROD6, TRAFD1, SCAF1, MBNL1, DSG1, MYH8, CLDN12, NDST4, IFNE, ABCB5, ATP12A, OR4C6, GTPBP1, PYDC2, KIF2B, SUGCT, GSTA5, EQTN, AKR1C1,
MUC15, GLIS3, BARHL1, GLYAT, TDRD15, NPIPB11, OR5AR1, DCTN6, ARHGEF9, SNRPN, TRIM48, GYS2, PDE6C, OR4K14, OMD, RNF180, GP2, TRIM49D2, GALNT5, TBCA, PLEKHG7, KNSTRN, CYP3A5, CLDN18, RPTN,
CTNNB1, MACROH2A2, PTPRC, SCYGR2, P2RY12, CNGB3, TEK, PREX2, PNKD, DKK2, OR4C16, GDF10, NRAS, FGB, VEGFD, ZNF728, PRR20E, RFPL4A, SCO1, ZMAT4, OR4F17, OR7C2, TRIP4, PCLAF, GMNC,
GRIA1, DTHD1, GSTA1, GOLGA8T, GOLGA8H, LUZP2, BRINP2, NIPSNAP3A, FCER1A, SLC5A12, PMF1-BGLAP, CLCN5, STARD3NL, VANGL2, ZNF267, CHCHD2, MYH1, SMARCAD1, SCYL2, KCNJ2, GOLGA8J, TRPM8, CMC2, ETNK1, HIVEP3,
MAPRE2, NDUFA8, CAPN7, OR4Q2, SPRYD4, HESX1, CD200R1, OR5L2, RRAGB, CCDC172, CD200R1L, FAM240B, SAMD9L, ZBED3, FYCO1, ZNF536, SULT1E1, AK5, METTL2B, YY2, POLR1A, EHF, LPAR4, OR2L13, DSCAM,
CMKLR2, FABP9, ASB14, REPIN1, ALDH1A3, DNM3, MED23, ENPP3, CYP7A1, NDNF, ELMOD1, CPA5, SLC9A4, TCERG1, CACNG8, EMB, OR4M2B, SRI, CR2, CFAP73, ZBTB8A, VHL, CCNJ, SPDYE8, POU2F1,
PTP4A1, OR2AP1, OR14J1, OR9I1, CFHR4, NEBL, BRD3OS, PLN, ZPLD1, BCS1L, GIMAP2, CD163, ACY1, SCHIP1, OR6K3, ZNF705A, FLG2, CLEC1B, GRAMD2B, MON1B, PEX7, SLC11A2, OR8B3, PAPOLG, SPATA31F1,
ERMP1, CASP10, KIAA0408, ZNF396, PRXL2A, GPR183, TRIM40, GPHRA, DTX4, OR4K5, ZNF117, ERV3-1, KBTBD2, OR2L3, ARSF, MS4A3, OR2A1, DEFB107B, OOSP1, ADAMTS13, PAMR1, DEFB130B, OSTN, ZNF235, FKBP14,
ERVV-1, OR6C6, ZNF585A, THADA, HGD, BPIFB6, UVRAG, PRAMEF26, OR4A47, HEY2, NEO1, MTUS2, NRDE2, OTOL1, RIPK2, KLRC2, WWTR1, PCDHGB3, RMDN2, CCDC192, COL4A6, COL4A5, RAB11A, MFN1, A1CF,
ANKUB1, OR13A1, PABIR1, CHMP7, SORBS2, PCDHGA7, EPC1, ATL1, SMCO3, ZBED1, OR2T33, TMEM165, DBR1, KCNMB3, MGA, OR51L1, ANTXRL, SSU72L3, SEMA6A, CTLA4, IFT54, ZNF519, CTR9, CD1E, RAPGEF3,
BMX, OR52K1, TGFBR1, FKBP1B, WDCP, OR2M3, FUNDC2, GLMN, ALMS1, NR2F2, KCNJ16, TLR10, CREBRF, GLRX, GSPT2, ACSS3, UTP6, OR2L8, AGPAT5, CD163L1, EI24, MYO16, NMUR2, ASMT, SMIM30,
VDAC2, SYT1, KRTAP2-3, PIK3C3, OR11H7, ITFG1, SLC13A1, OR8J3, ADGB, GPR15, MYPN, FPGT-TNNI3K, PLXNA4, PGC, DDX60L, RNFT1, IQCJ, MMP10, DCAF8L2, MSS51, RGS18, INTS6L, OR51T1, MSGN1, NREP,
CYP2C8, IMPG1, PRODH2, GANC, NAALAD2, HEPH, SLC24A4, PCDHGA6, ZKSCAN2, DAND5, NUSAP1, EYA4, HAO1, SLC35B1, LGALS9C, KRTAP2-2, POLR3B, TMEM17, ADH6, ZNF880, COL5A2, OVCH2, DYTN, OR10R2, RNASE9,
OR6C3, PRPSAP2, OR52E1, COQ10B, STEAP2, TAFA2, KCNRG, DCLRE1B, PCDHA11, RNLS, SEH1L, TEX50, OR2G6, TRIML1, GABRP, TMED7-TICAM2, OR1L4, C8B, SPATA6L, TMC1, CSRNP3, IFT22, KRTAP3-2, ANGPTL1, ZC3HAV1,
DHDDS, FMN2, LECT2, AASS, ELOA, PCDHA7, SELENOI, CCDC169-SOHLH2, MED17, MYH10, SLC22A10, MYO1A, USH2A, CNOT2, PARN, PCDHGB4, CXCL10, OR10G9, CWC22, ANO3, SPATA18, ERMN, NSG1, OR4C15, HSD17B13,
SPMAP2L, DLC1, ABCA10, A2M, LUM, TMEM139, KATNB1, HOXA2, POT1, GPR21, INPP1, OR14L1, IL12RB2, PLEKHF2, ZMIZ2, TRPC6, OR5M11, CYP3A43, GJA9, TMPRSS15, AQP9, DYRK1A, ABCA6, UBA5, PDE12,
ODAM, TFEC, OR52E4, LRRC4C, OR1L6, PCDHGB1, IRF1, OR51B6, AP1M1, GLCCI1, PCDHGC3, ADGRG7, TRIML2, NUP155, ATG10, SLC27A2, CXCL9, GPX2, H2AC11, FMC1-LUC7L2, LEAP2, STX8, CFAP52, UGT1A1, PLGLB1,
PDCD2, OR5D14, FKBP7, CEP44, COX7A2, PSMA7, MPHOSPH8, ZNF596, CAPSL, SQOR, RNF185, APOBEC1, DBF4B, OR5L1, CDKL4, HECA, LRRN3, L3MBTL1, ASB4, NDEL1, ZRANB1, SERPINC1, TAAR9, CLEC17A, FAM240A,
IFNAR1, SNX2, MPV17L, APBB1IP, IMMP1L, KRT24, OR6Y1, GNG11, EVI5, PNN, GLYATL3, TMEM178A, ATP11C, GJA8, TSPAN19, LRRIQ1, FANCC, MIPEP, SCARB1, SMR3A, DEFB119, CXXC4, OR4L1, ITGAV, PTPRQ,
UNCX, DEFB114, FCRLB, GFRAL, OPN5, SSU72L5, NPIPB6, LIPK, PCDHGC4, LRRC70, TMEM126A, ZNF444, IMPG2, GUCY2D, UBA3, BCAS4, OR10G7, TNFAIP3, KLHL10, NT5C3B, ABCA9, C6orf89, CLPSL1, ITGBL1, OR4N2,
MPZL3, STRADB, GHRHR, BMPER, ILDR2, MAEL, CLDN17, ACSM4, SALL4, TNFRSF11B, KRT23, POLM, OR8S1, GABRG2, TMEM63B, FAM47E-STBD1, ZNF879, ZNF620, ZNF619, CYLD, TAS2R9, RGS1, MSX2, DSPP, MARCHF9,
BCAS2, RNASEL, FAM216B, MC2R, OR13G1, MAP2K7, NKAPL, APOOL, AARD, CRISP2, PLXNC1, MIX23, CELA2B, OR51M1, CFAP300, CLEC12B, FABP2, KRABD5, OR2D3, CLCN3, SERPINB4, HRNR, TPX2, ZSCAN30, LCE1F,
FAM204A, GIMD1, KRTAP15-1, ASXL3, IL15, MSRB3, PCGF6, ZKSCAN3, OR5T3, SIN3A, ALG10B, MORC4, HJV, CUBN, DUSP28, GGA1, MYH4, GOPC, XPOT, METTL2A, OR4N5, HMSD, FAM216A, LGALS3, EIF4H,
FRG2C, MS4A4E, FAM24A, SLC35G1, FAM177B, CEACAM21, RTRAF, DAPK1, MTR, CCDC152, TRIM22, OR52N5, ATG7, RBM46, CDKL1, BLK, LHX8, OR5F1, SNTG1, COPS3, CLTC, PALLD, PITRM1, PITPNC1, ZNF672,
CLDN14, H4C7, MARCKS, VMA21, TASOR2, ERCC1, CLEC7A, PPIG, AIMP1, RNASE12, ARHGEF10L, NFKBIZ, ABCC9, HSPA4L, SPINK14, COLEC10, IGSF23, MORN5, GPR52, CD101, GABRR2, MIURF, CDC73, RNF125, ARID1B,
PRR27, PPP1R3A, REXO2, COX15, OAZ3, MRPL9, RALGPS2, CRLS1, EVA1A, DDX46, MLIP, KCTD20, PXT1, H2BC11, TSLIG3B, MORF4L2, TMPRSS11D, SLC38A9, PRPF38B, ZNF559, UQCRC2, IL31RA, RASSF6, DPH2, SPINK13,
AGR3, THEMIS, ALG13, GLRB, FOLR2, MUC20, OR2G3, CHCHD1, HAUS6, OR5I1, TAX1BP1, OR2M2, IL13RA2, MMP1, GASK1A, BEST3, VNN1, SCN3A, OR8K1, HIF1AN, MS4A6E, ANKRD44, CLCA4, SPINT4, SNX7,
PRKG1, TFAP2D, CRB1, HLA-DQB2, PRRX1, TAS2R10, PM20D2, EED, CASQ2, PDE7B, MED27, DEFB103B, HDAC1, OR56B2, ZIM3, TMEM225B, ECT2L, OR5V1, ETFBKMT, VIM, SLC40A1, POLR3F, PITX2, SEPTIN14, TCEAL2,
PCDHGA5, OR11H1, OR11H12, ZFP37, SEC24A, HOOK3, ACOT1, ZDHHC22, TMCO5A, TMEM68, LIN9, POLG2, KRTAP19-8, APPL1, AMTN, CACNA1D, VSIG2, IQCB1, DMAP1, TOGARAM2, MGP, THSD4, SUMO4, PKD2L2, COX6C,
LAPTM4A, ADAM2, RALGAPB, ITM2B, STAP1, H3-4, LIMK2, NEU2, OR52N4, OR5AL1, OR8G1, IMP4, BPIFC, PRAMEF12, NKAPD1, TRA2A, VMA22, KLHL12, CREB5, RBMXL2, UFM1, RPL30, TMPRSS11A, DEFB110, COX7A2L,
LY6S-AS1, UGT3A1, ALKAL2, RARS2, ORC3, PFDN4, JHY, VN1R5, RSPH4A, GADD45A, TRMU, ERCC6L, TECRL, KRTAP3-3, RAB33B, ETF1, MYO3A, RNF133, ADAM28, NDUFAF5, OR10A7, ADAM20, CPLX4, TMEM254, KCTD4,
NBPF19, SLITRK4, ADH7, MCM3AP, NEK4, SECISBP2L, NME4, AEN, BMP10, KLHL41, GTPBP8, DFFA, CSDE1, DDR2, XIRP2, XTBD1, RASSF9, KPLCE, FBXO25, ZNF410, TRIM39, PCDHB11, ZNF664, ARHGEF26, DAPK2,
ZNF705G, TNRC18, OR9A2, CHD3, EZHIP, GZMH, NPIPB7, AGR2, PIAS2, TRAK2, PMM2, LCE1D, TMEM39A, POGLUT1, FGFR4, PCDHB15, SMC4, SPAG6, TAS2R39, IFNG, GNAO1, PRKCH, TRPC7, ARL6IP6, SPINK1,
KL, CCL18, CDC42SE2, CR1, ACRV1, CLRN1, IDO2, OR5D18, ZNF595, NPFFR2, AMELX, CCDC38, PLA2G4A, TRIM73, OR14C36, GDI2, OR6C2, GPSM2, PCDHB14, TMPO, GALNT18, BLOC1S6, SLC19A1, SIDT1, FLACC1,
IL17F, MGAT4C, ADH5, MARCHF2, TRIM55, SAYSD1, SCG3, DGKB, ERI1, SPX, OR52B6, UBQLNL, S100G, RUBCNL, PLAAT4, ZNF22, ARHGAP18, ALAS2, LY6G6F, KLRC1, ATP6V0A1, TNRC6A, USO1, MRPL40, RRAS,
TMEM179, RNF146, ARHGAP11B, OLR1, FEZF2, PGAP1, COL11A2, MMP12, TRPC5OS, IGSF9, ZNF2, PCDHB16, OR5H6, BSPRY, ZNF462, MYRIP, ARHGAP24, ENPEP, SPO11, NTM, OR2A42, TAS2R41, OR5D16, XK, AKR1C4,
CA1, OR4K1, SERTAD4, GABPA, SGMS2, WASHC4, SERTM2, KRTAP21-2, RBBP6, ANO5, CISD1, PRAMEF1, PRAMEF2, HTR3B, DKK1, OR5B2, HRH4, OR5P2, NECAP1, SP140, GAREM1, MALRD1, H2AC25, CMTR2, SNX24,
GAPT, CYLC1, TUBB6, TRAPPC8, RBL1, DCTN3, PRAMEF14, TREML1, NLRP2B, FCRL5, OR13C5, RSU1, OR11H4, GOLGA8B, KRTAP4-8, TYRO3, OR1L8, OTOP3, PLEKHG5, EPYC, ASPN, PCDHGB7, ANKRD45, PCDHGA10, USP43,
MEI4, LPGAT1, POLR3G, TAC4, EPCIP, CLEC2D, LARP7, PTPMT1, NPIPB12, OR52B4, CCDC175, C1QTNF1, OR51F1, FSIP2, RPAIN, MAB21L2, ZCCHC13, CCDC169, CALHM6, PRC1, MAN2A2, AIM2, QSER1, OBI1, PNRC1,
KANSL1, TATDN3, CHRM5, OR52P1, ICOS, TAS2R8, FDCSP, TMEM156, NOBOX, INVS, SF3B5, KRTAP19-3, MPP2, CFAP126, DMAC1, ZNF670, CRYBG1, ARL14EP, SHROOM3, IFT88, PRRG4, TMEM33, LRRC28, TTC23, CHRFAM7A,
XIAP, OR4E2, MGAT4A, EFCAB11, TDP1, SZT2, MED8, SNAI2, PSKH2, ZNF594, DDAH1, CNDP2, CZIB, THSD1, OR4B1, SUDS3, CARD18, SLC48A1, TBXAS1, KIF3A, SEC23A, ANKEF1, FUT5, FXYD6-FXYD2, PROX1,
RANBP3L, S1PR1, PHB1, APOH, OR5W2, SOSTDC1, OR6K6, PKP2, STK16, GLB1L, FSHR, ZNF490, XCL2, GFY, PTH2, MID2, NAPG, CACYBP, PPP1R2C, SPZ1, SMIM17, KIF3B, ATP13A5, FKTN, PTPRE,
GPR158, PCED1B, NFIA, CDH19, CP, RGS21, MAT2B, KRT28, TSPAN6, OR6C70, KHDC1L, G6PC2, CD40LG, PDYN, IMMP2L, FABP7, AFF1, CDH10, DEFB108B, MAGEB5, TXNIP, VPS35L, OR2B6, LYZL1, CUL5,
SMAD9, GUCA1C, OR1N2, RAB23, TRAF1, PDCL3, PIK3C2G, SCGB1A1, CPB2, FCRL3, FIG4, OR10J1, BFAR, OTOR, SPATA31D4, SPATA31D3, TAF1D, RIMBP2, CYCS, SH3YL1, ITGAL, CFH, SLC60A1, PNLIPRP1, COMMD4,
ZNF678, KRTAP19-6, WASHC3, HOXC4, DPP10, MMP13, AFG1L, PDSS1, EPB41L1, CTAGE8, DNAJC12, HOMER2, TIAM2, INSIG1, PAX3, PRIM1, HSD17B6, F13B, OR2J2, KRTAP19-5, CXCL13, TMLHE, SERPINB6, HYAL4, SMG8,
ARMCX1, LRRC39, TYR, KRT39, SYNJ2BP, SYNJ2BP-COX16, FANCB, MOSPD2, IQCJ-SCHIP1, SAMD9, CUL1, KRTAP7-1, ISCU, ERBIN, TGM3, PIGT, SUN2, CCL28, TTC8, EFCAB3, MARCHF6, ARL13A, USP25, NME5, CEP41,
SF3B1, GADL1, RAB7A, SLC14A1, RASSF8, ASIC1, ABHD5, NIM1K, TNFSF15, PLEKHG2, KRTAP4-3, FKBP1C, HTR3C, DNAJB6, UNC13B, TTR, ZC3HC1, ACTL6A, MAGEA8, SYNGAP1, ANGPT2, NXF2B, RFPL4B, TRIM26, OR5M3,
MGAM2, GLRA3, SPAST, EXOSC7, KRTAP6-1, SPATS1, TTPAL, COL19A1, PTN, TLR7, ATXN7L3B, LRRC69, DDX60, FGFBP3, SDCBP, ZBTB40, PPM1B, UBR1, UGT2B10, ARHGEF7, RPA3, ZNHIT3, SPINK5, SRPK2, FMNL1-AS1,
ADHFE1, VRK2, KRTAP23-1, PHF3, EOMES, PLAAT5, H2BC21, H2AC20, PCNX4, KERA, LCE3C, CLEC12A, FAM184A, SCPPPQ1, FCAR, FOSL2, NEDD4, C1S, MLANA, MCM8, OR8J2, CCDC178, ZNF397, FDX1, RNASEH1,
TMPRSS4, SEPTIN8, GCG, SPAM1, DIMT1, IPO11, LOC105378220, MCM9, TMC3, TNIP3, CD226, B3GALT1, NOCT, KIF20B, RIPK1, MYL1, ADH1B, FABP12, CYP4B1, BTLA, NBPF4, CCDC68, MOGAT1, KIAA0586, HTN1,
MARCHF7, NPR2, SPRR2E, MAB21L1, ZAR1, TRAT1, RPE65, HSD17B11, JPT1, CELSR2, STEAP1B, BPNT1, NLN, OR10C1, AKR1C3, SYT12, OTX1, IFITM3, OR4A16, CIITA, OR13C2, NENF, KRTAP19-1, NOL6, DCT,
CCDC47, SUMF1, MBD4, FAM241B, STAM2, MIER3, ANKS1A, TAF11, SRFBP1, HIVEP1, DMTF1, GALNT14, TPGS1, PPP1R36, C1D, SPINK6, SPATA31H1, MFF, RGL4, UBR4, PARP15, COPB1, ARSG, NAIP, ZC3H13,
WASF3, OR1S2, LINC02268, TCEAL7, HSFY1, UGT2A2, SLC1A3, TTC14, SDAD1, DNAJC28, SLC34A2, GNAT3, RPL36, FSHB, ADH1A, CRYGC, PIAS1, ABCC1, MRPL36, CYTIP, CTAGE1, MYH13, MTRFR, EIF5, PTX3,
RNASE1, ANGPTL7, LARS2, B3GAT3, SLC35F3, RAB18, ITGA1, PELO, EPHA7, EXD1, CHORDC1, FSBP, OR6C65, POTEF, RNF7, PBDC1, DPPA3, ICE1, NOAZFP, KCNV2, GATAD1, TGFB2, MS4A5, ABCC11, OOSP4A,
EEF1A1, BABAM2, ZNF701

Link: https://ncbi.nlm.nih.gov/gene/26468
